abnormal vagus ganglion morphology
Mus musculus, Mouse Genome Informatics, Mammalian Phenotype annotations of single-gene genotypes

any structural anomaly of the group of sensory neuron cell bodies associated with the vagus nerve

Identifier: MP:0001100
Synonyms: abnormal cranial ganglion X morphology; abnormal vagus ganglia morphology
Parent terms: is a abnormal cranial ganglia morphology
Child terms with annotated genes: abnormal nodose ganglion morphology (13); abnormal superior vagus ganglion morphology (19)

Genes whose perturbation gives this phenotype (13):
- Crkl (Crk like proto-oncogene, adaptor protein): Crkl<tm1Imo>/Crkl<tm1Imo> PMID:11242111
- Egr2 (early growth response 2): Egr2<tm4Pch>/Egr2<tm4Pch> PMID:18524893
- Phox2b (paired-like homeobox 2b): Phox2b<tm1Jbr>/Phox2b<tm1Jbr> PMID:10360575; Phox2b<tm1(Phox2a)Mist>/Phox2b<tm1(Phox2a)Mist> PMID:16319924; Phox2b<tm1.1Heno>/Phox2b<+> PMID:22922260
- Polb (polymerase (DNA directed), beta): Polb<tm1a(KOMP)Wtsi>/Polb<tm1a(KOMP)Wtsi>
- Arhgap35 (Rho GTPase activating protein 35): Arhgap35<tm1Jset>/Arhgap35<tm1Jset> PMID:11283609
- Aldh1a2 (aldehyde dehydrogenase family 1, subfamily A2): Aldh1a2<grim>/Aldh1a2<grim> PMID:21305688
- Nedd4 (neural precursor cell expressed, developmentally down-regulated 4): Nedd4<Gt(XA209)Byg>/Nedd4<Gt(XA209)Byg> PMID:24080509
- pal: pal/pal PMID:21305688
- Rdh10 (retinol dehydrogenase 10 (all-trans)): Rdh10<trex>/Rdh10<trex> PMID:21305688
- Tbx1 (T-box 1): Tbx1<tm1Bld>/Tbx1<tm1Bld> PMID:11971873
- Ptk7 (PTK7 protein tyrosine kinase 7): Ptk7<chz>/Ptk7<chz> PMID:20704721
- Tfap2a (transcription factor AP-2, alpha): Tfap2a<tm1Will>/Tfap2a<tm1Will> PMID:8622766
- Brd2 (bromodomain containing 2): Brd2<em1(IMPC)Wtsi>/Brd2<em1(IMPC)Wtsi>

Further genes annotated to more specific terms (29):
- 2210408I21Rik (RIKEN cDNA 2210408I21 gene)
- B2m (beta-2 microglobulin)
- B9d2 (B9 protein domain 2)
- Bdnf (brain derived neurotrophic factor)
- Bfsp1 (beaded filament structural protein 1, in lens-CP94)
- Casr (calcium-sensing receptor)
- Cdk6 (cyclin dependent kinase 6)
- Chrd (chordin)
- Chtop (chromatin target of PRMT1)
- Clca1 (chloride channel accessory 1)
- Cst3 (cystatin C)
- Dnm2 (dynamin 2)
- Erbb2 (erb-b2 receptor tyrosine kinase 2)
- Erbb3 (erb-b2 receptor tyrosine kinase 3)
- Gfra1 (glial cell line derived neurotrophic factor family receptor alpha 1)
- Hoxa1 (homeobox A1)
- Lypd6 (LY6/PLAUR domain containing 6)
- Mecom (MDS1 and EVI1 complex locus)
- Med1 (mediator complex subunit 1)
- Neurog1 (neurogenin 1)
- Nrg1 (neuregulin 1)
- Ntf3 (neurotrophin 3)
- Ntf5 (neurotrophin 5)
- Ntrk2 (neurotrophic tyrosine kinase, receptor, type 2)
- Ntrk3 (neurotrophic tyrosine kinase, receptor, type 3)
- Panx2 (pannexin 2)
- Phox2a (paired-like homeobox 2a)
- Sox10 (SRY (sex determining region Y)-box 10)
- Sun1 (Sad1 and UNC84 domain containing 1)
